# regulation of endosome size

Organism: Macaca mulatta
Source: Gene Ontology annotations
Aspect: biological process
Evidence codes: IEA electronic annotation

Any process that modulates the volume of an endosome, a membrane-bounded organelle that carries materials newly ingested by endocytosis.

Genes annotated directly (1):
- ALS2 (alsin Rho guanine nucleotide exchange factor ALS2): involved in, IEA

Identifier: GO:0051036
Parent terms: is a regulation of vesicle size
